Organism: Homo sapiens
Source: Enrichr library Rummagene kinases
Set type: gene sets mined from supplementary tables of open-access papers
Resource: https://rummagene.com/

Genes (62):
- BLOC1S2 (biogenesis of lysosomal organelles complex 1 subunit 2)
- BHLHE40 (basic helix-loop-helix family member e40)
- CATSPERB (catsper channel auxiliary subunit beta)
- LGALS3 (galectin 3)
- PGP (phosphoglycolate phosphatase)
- ATP1B3 (ATPase Na+/K+ transporting subunit beta 3)
- TSSC4 (tumor suppressing subtransferable candidate 4)
- JUNB (JunB proto-oncogene, AP-1 transcription factor subunit)
- TNFAIP3 (TNF alpha induced protein 3)
- BTG1 (BTG anti-proliferation factor 1)
- S100A6 (S100 calcium binding protein A6)
- NAMPT (nicotinamide phosphoribosyltransferase)
- COL5A3 (collagen type V alpha 3 chain)
- IER5L (immediate early response 5 like)
- PLA2G2A (phospholipase A2 group IIA)
- PRAG1 (PEAK1 related, kinase-activating pseudokinase 1)
- APOD (apolipoprotein D)
- SPP1 (secreted phosphoprotein 1)
- JAG1 (jagged canonical Notch ligand 1)
- ABCA1 (ATP binding cassette subfamily A member 1)
- OAF (out at first homolog)
- CLCF1 (cardiotrophin like cytokine factor 1)
- FHL2 (four and a half LIM domains 2)
- LITAF (lipopolysaccharide induced TNF factor)
- PPP2R2B (protein phosphatase 2 regulatory subunit Bbeta)
- CCL2 (C-C motif chemokine ligand 2)
- FADS2 (fatty acid desaturase 2)
- RELN (reelin)
- NRCAM (neuronal cell adhesion molecule)
- SSNA1 (SS nuclear autoantigen 1)
- ACTB (actin beta)
- SLC3A2 (solute carrier family 3 member 2)
- SAT1 (spermidine/spermine N1-acetyltransferase 1)
- BIN3 (bridging integrator 3)
- ACTG1 (actin gamma 1)
- SETBP1 (SET binding protein 1)
- TNFRSF12A (TNF receptor superfamily member 12A)
- PERM1 (PPARGC1 and ESRR induced regulator, muscle 1)
- MCAM (melanoma cell adhesion molecule)
- NR4A1 (nuclear receptor subfamily 4 group A member 1)
- DLEU7 (deleted in lymphocytic leukemia 7)
- TNC (tenascin C)
- PDLIM4 (PDZ and LIM domain 4)
- PTX3 (pentraxin 3)
- TUBB (tubulin beta class I)
- GAS2L3 (growth arrest specific 2 like 3)
- POLR2F (RNA polymerase II, I and III subunit F)
- NR4A3 (nuclear receptor subfamily 4 group A member 3)
- EFEMP2 (EGF-like fibulin extracellular matrix protein 2)
- SH3BP5 (SH3 domain binding protein 5)
- VIM (vimentin)
- SHMT1 (serine hydroxymethyltransferase 1)
- PLEKHA4 (pleckstrin homology domain containing A4)
- NR4A2 (nuclear receptor subfamily 4 group A member 2)
- ELF3 (E74 like ETS transcription factor 3)
- FSHR (follicle stimulating hormone receptor)
- LRP1B (LDL receptor related protein 1B)
- TNFRSF19 (TNF receptor superfamily member 19)
- MARCKS (myristoylated alanine rich protein kinase C substrate)
- ZNRF2 (zinc and ring finger 2)
- GCNT7 (glucosaminyl (N-acetyl) transferase family member 7)
- ADAMTS8 (ADAM metallopeptidase with thrombospondin type 1 motif 8)

Gene set: PMC9528698-NIHMS1835045-supplement-Supp Table 58 8.Xlsx-Control TTN-Gene TTN
Study: PMC9528698
